Organism: Mus musculus
Source: Gene Ontology annotations
Aspect: biological process
Evidence codes: IEA electronic annotation; ISO sequence orthology

Genes annotated directly (2):
- Slirp (SRA stem-loop interacting RNA binding protein): involved in, IEA; ISO
- Lrpprc (leucine-rich PPR-motif containing): involved in, IEA; ISO

GO term: negative regulation of mitochondrial mRNA catabolic process
Any process that stops, prevents or reduces the frequency, rate or extent of mitochondrial mRNA catabolic process.
Identifier: GO:1905638
Synonyms: down regulation of mitochondrial mRNA catabolic process; down-regulation of mitochondrial mRNA catabolic process; downregulation of mitochondrial mRNA catabolic process
Parent terms: is a negative regulation of mitochondrial RNA catabolic process; is a negative regulation of mRNA catabolic process; is a regulation of mitochondrial mRNA catabolic process
Regulates: negatively regulates mitochondrial mRNA catabolic process
